Compound: lofexidine
Species: Rattus norvegicus
Database: DrugCentral

Targets (7):
- Adra1a (adrenoceptor alpha 1A): pIC50 6.18; gpcr
- Adra1b (adrenoceptor alpha 1B): pIC50 6.18; gpcr
- Adra1d (adrenoceptor alpha 1D): pIC50 6.18; gpcr
- Adra2a (adrenoceptor alpha 2A): pIC50 8.6; gpcr
- Adra2b (adrenoceptor alpha 2B): pIC50 8.6; gpcr
- Adra2c (adrenoceptor alpha 2C): pIC50 8.6; gpcr
- Nisch (nischarin): pKi 8.25; unclassified
